# Drug-sensitive hemolytic anemia

Organism: Homo sapiens
Source: Human Phenotype Ontology gene annotations

A form of hemolytic anemia that is triggered by ingestion of certain drugs.

Genes with this phenotype in their diseases (1):
- HBB (hemoglobin subunit beta): Hemoglobin E disease (ORPHA:2133, occasional)

Identifier: HP:0004817
Synonyms: Drug-sensitive hemolytic anaemia
Parent terms: is a Hemolytic anemia
